Transcription factor: Zfp987 (zinc finger protein 987)
Species: Mus musculus
Database: DoRothEA, low-confidence levels D and E
Confidence scale: A (highest, curated) to E (lowest, predicted from motifs or co-expression)

Confidence E, positive mode of regulation (220):
2510002D24Rik, 4933405L10Rik, 4933427D14Rik, Aamdc, Acbd4, Add1, Aip, Akt3, Alkbh1, Ampd3, Amz2, Anapc16, Anks3, Apbb1, Arhgap10, Arhgef17, Arhgef25, Arl3, Arl6ip4, Bivm, Brd3os, Cacnb1, Caml, Cbx7, Ccnb1ip1,
Cdadc1, Cdipt, Cdk9, Cdkn1b, Cep68, Cers5, Cfap36, Cln5, Clpb, Commd6, Copg1, Cramp1, Crtap, Crtc3, Cry2, Cryzl1, Csnk1e, Ctsb, Ctsf, Czib, Dcp1b, Dhcr7, Dipk1b, Dnajc18, Dph7,
Dtx3, Efemp2, Efhd1, Eid2b, Eif3f, Eif3g, Eif3h, Eif3l, Eif4enif1, Emd, Enkd1, Eno2, Epc1, Ercc5, Evc2, Ezh1, Fbxo31, Fbxw4, Fcgr2b, Fcgr3, Fkbp8, Flt3l, Fmc1, Fxyd1, Gon4l,
Gprasp1, Grik5, Gtf2ird2, H2aj, H2az2, Habp4, Hand2, Helq, Hid1, Hrc, Il11ra1, Il11ra2, Ilkap, Ing1, Inpp5a, Iscu, Kank2, Kat8, Klhdc1, Lama5, Lamb2, Lgi4, Lims2, Lrch1, Lrch2,
Maf1, Magi2, Maml1, Map3k3, Map7d3, Mast2, Mecp2, Mill1, Mill2, Mob2, Mrps21, Mutyh, Naca, Nacad, Negr1, Nek9, Nenf, Nfatc4, Ngdn, Npr2, Nr2f2, Nt5c3b, Numbl, P4hb, Parl,
Parp6, Pcbp4, Pcnp, Pde1a, Pfdn5, Phf1, Phf2, Piwil4, Pkd2, Plcg1, Pou6f1, Ppif, Ppp1r3f, Prkra, Prpf3, Prrt1, Rab11fip3, Radil, Rbm47, Rgs11, Rnf180, Rnf5, Rpl14, Rpl19, Rpl22,
Rpl29, Rpl37, Rpl4, Rps25, Rps27rt, Rragb, Rras, Sarnp, Scamp2, Scmh1, Sgf29, Slc25a38, Snrpn, Sobp, Sorbs3, Spata6, Spry2, Ssbp2, St6galnac6, Stmn4, Taf3, Tars3, Tcea2, Tceal1, Terf2ip,
Thap7, Thoc1, Thyn1, Timm9, Tmem240, Tmem50b, Tmem8b, Tmod2, Tnfsf12, Tns2, Tomm7, Trpc1, Trpv4, Tsc22d1, Tspyl2, Ttf1, Tubg2, Tulp3, Uimc1, Usp13, Uvrag, Vamp2, Vdac1, Vps72, Wnt6,
Xpa, Zbtb4, Zc3h10, Zcwpw1, Zfand1, Zfp2, Zfp251, Zfp28, Zfp358, Zfp438, Zfp637, Zfp647, Zfp7, Zfp763, Zfp9, Zkscan14, Zkscan17, Zrsr2-ps1, Zscan18, Zscan21
